type II interferon-mediated signaling pathway
Mus musculus, Gene Ontology annotations

The series of molecular signals initiated by interferon-gamma binding to its receptor on the surface of a target cell, and ending with the regulation of a downstream cellular process, e.g. transcription. Interferon gamma is the only member of the type II interferon found so far.

Identifier: GO:0060333
Synonyms: gamma-interferon-mediated signaling pathway; immune interferon signaling pathway; interferon-gamma-mediated signaling pathway; interferon-gamma-mediated signalling pathway; type II IFN-mediated signaling pathway
Parent terms: is a interferon-mediated signaling pathway; part of cellular response to type II interferon
Aspect: biological process
Evidence codes: IBA biological aspect of ancestor; IDA direct assay; IEA electronic annotation; IMP mutant phenotype; ISO sequence orthology; ISS sequence or structural similarity

Genes annotated directly (11):
- Ciita (class II transactivator): involved in, ISO
- Ifng (interferon gamma): acts upstream of or within, ISO | involved in, IDA PMID:23629966; IBA; ISO; IEA
- Ifngr1 (interferon gamma receptor 1): involved in, IEA; ISO
- Ifngr2 (interferon gamma receptor 2): involved in, IEA
- Irf1 (interferon regulatory factor 1): involved in, IMP PMID:21909274
- Jak1 (Janus kinase 1): involved in, ISO
- Jak2 (Janus kinase 2): involved in, ISS; ISO; IEA
- Pik3c3 (phosphatidylinositol 3-kinase catalytic subunit type 3): acts upstream of or within, ISO
- Stat1 (signal transducer and activator of transcription 1): involved in, IMP PMID:12138178; IEA; ISO
- Trp53 (transformation related protein 53): involved in, IMP PMID:23629966
- Tyk2 (tyrosine kinase 2): involved in, IEA; ISO
